Transcription factor: MLX (MAX dimerization protein MLX)
Species: Homo sapiens
Database: TransmiR v3, ChIP-seq

Level 1: binding at a predicted promoter (12):
hsa-mir-10396a, hsa-mir-107, hsa-mir-12136, hsa-mir-21, hsa-mir-3648-2, hsa-mir-3912, hsa-mir-4793, hsa-mir-5093, hsa-mir-5192, hsa-mir-548v, hsa-mir-5584, hsa-mir-7-3

Level 2: binding at a promoter supported by high-throughput data (12):
hsa-mir-324, hsa-mir-3680-1, hsa-mir-4470, hsa-mir-4485, hsa-mir-4506, hsa-mir-5001, hsa-mir-591, hsa-mir-6070, hsa-mir-612, hsa-mir-6759, hsa-mir-6836, hsa-mir-6844
